microRNA set: calcium ion sequestering activity (GO:0140314)
Species: Homo sapiens
Database: miEAA, GO Annotations indirect mature

microRNAs (1):
- hsa-miR-128-3p
